Organism: Homo sapiens
Source: miEAA, NPInter mature

microRNAs (7):
hsa-miR-1298-5p, hsa-miR-204-3p, hsa-miR-205-5p, hsa-miR-211-3p, hsa-miR-376a-3p, hsa-miR-376b-3p, hsa-miR-6866-3p

microRNA set: RP11-2F9.4
